# eyelid disease

Organism: Homo sapiens
Source: Harmonizome dataset DISEASES Text-mining Gene-Disease Association Evidence Scores
Set type: disease
Association: gene-disease associations from automated text-mining of biomedical literature
Measurement: association by text-mining

An adnexa disease that is located_in the eyelid. (Human Disease Ontology, DOID_530)

Genes (282):
FOXL2, CAMP, LAX1, FOXP2, MBD5, THAP1, LACRT, DCXR, OMD, EIF4E3, UBE3B, ABCA12, SCARF2, GPR27, DOCK8, TGM1, COPB2, GMEB1, LTF, ALS2CL, ZMIZ2, LIPA, MECR, TOR1A, GDF9,
CXXC5, SRCIN1, GCH1, MRPS22, SOX14, NR2C1, SHE, TSR2, LYZ, AADAC, CD79A, MYOM1, DRD5, CDIPT, CXXC4, WIPI1, KRT38, ALX3, ZFYVE1, LEO1, CDIP1, GNAL, FOXD3, KAT6B, ZIC4,
NOTCH1, CD4, BCO1, AIRE, SON, TSR1, DNAJC15, CYP4V2, PPP1R3C, FSHR, MED12, PAX6, ARHGEF19, NIPBL, RP2, NDUFV2, LRIG2, CTDP1, RP9, TBX20, ZIC1, FOXP1, DDT, BTD, RFXANK,
AFG3L2, UROS, AADAT, BLTP1, PLXNA1, CA3, ABHD5, KYAT1, MMP23B, CRYAA, CP, GJB4, BCL9, CADM1, GPR148, CMA1, ZFPM2, NDUFB8, TWIST2, PKD2L1, REV3L, PIAS1, SMC1A, PRCD, OXA1L,
OR10T2, ALX4, LTBP3, DYNLRB1, PLA2G2A, HPSE2, MASP1, LTBP2, ACKR1, PLCH2, GJB6, ACRV1, TAF1, MMP7, FLAD1, GSN, PTER, HEYL, IL33R, CCL15, LCK, PSIP1, PIK3R1, FOXE1, KDM6A,
CHST14, ADAR, EHF, KLF5, TOB1, RNASE3, LSS, MNT, MMP9, GJB3, TTR, KMT2B, PMM2, RBP1, EGFR, FBLIM1, STAB2, PROK2, VSX1, ZNF77, MAP3K20, MRPL49, SEPTIN9, CCL4L2, CST4,
GJA4, CCL4L1, STAT6, TIE1, SHOX, PER2, DHX9, HEY1, CYP1B1, BBS1, PANK2, CCL13, FOXC2, CA2, FLNA, FPR1, OR10R2, CLCN1, DAND5, EDA, TOX, CHD7, ST14, RDH11, IFNAR2,
RECQL4, TIMP2, MMP3, ICAM1, MMP2, CLDN3, IL6R, NDUFS7, TSPO, CBS, PPT1, CSN1S1, DSG3, PNMA2, CCL20, NELFCD, CD55, CXCL8, FYN, CXCL9, CTSG, TF, CSF2, C5AR1, CD34,
DAXX, SAA1, MMP1, LORICRIN, FOXC1, PABPN1, NF1, PITX2, PPP1R12A, PRSS21, PIDD1, DNAH8, CYGB, CD59, DCT, HLA-C, ATM, KCNAB2, SDC2, HMOX2, BANF1, TLR8, SMO, SRY, FBN2,
NUP98, IGFBP5, CILK1, GALT, TNS1, MRAP, LMNA, PLA2G10, MUC5B, RUNX1T1, CYP19A1, LATS1, COL7A1, IL4, SRSF1, ATR, CYP2B6, PML, CD68, UBE3A, CD6, FST, C1QBP, COL17A1, PLA2G1B,
MUC4, CREM, PTPRC, MCM8, MMP8, RBP4, IFNA2, PIP, APPL1, MUC1, GAPDH, POLG, IL1B, GOLPH3, IKBKG, TACR1, STAT4, CYP2E1, HPSE, KLF4, NFAT5, PAX5, SDC1, ITGAM, CALR,
FN1, SOX9, IL2RA, CCL4, HLA-B, NR3C1, PAX3
